resistance to chemicals: decreased (5-fluorouracil)
Saccharomyces cerevisiae S288C, Saccharomyces Genome Database phenotype annotations

Parent terms: is a resistance to chemicals: decreased

Genes whose perturbation gives this phenotype (198):
- AIM9: null, systematic mutation set PMID:18314501
- AIR1: null, classical genetics PMID:25867090
- AKR1: null, systematic mutation set PMID:18314501
- APN1: null, classical genetics PMID:16407331
- APQ13: null, systematic mutation set PMID:18314501
- ARC18: null, systematic mutation set PMID:18314501
- ARG82: null, systematic mutation set PMID:18314501
- ARP5: null, systematic mutation set PMID:18314501
- ASC1: null, systematic mutation set PMID:18314501
- ATG14: null, systematic mutation set PMID:18314501
- ATP3: null, heterozygous diploid, competitive growth PMID:14718668
- BDF1: null, systematic mutation set PMID:18314501
- BEM1: null, systematic mutation set PMID:18314501
- BLM10: null, homozygous diploid PMID:22908043
- BUD28: null, systematic mutation set PMID:18314501
- CAD1: null, systematic mutation set PMID:18314501
- CCS1: null, systematic mutation set PMID:18314501
- CDC21: null, heterozygous diploid, systematic mutation set PMID:14718172; reduction of function, classical genetics, zone of inhibition around a drug-soaked disk is larger than that of wild type PMID:18622397; null, classical genetics PMID:19155291
- CDC50: null, systematic mutation set PMID:18314501
- CKB2: null, systematic mutation set PMID:18314501
- CPA1: null, classical genetics, URA3+ (transformed with URA3 plasmid) PMID:24124444
- CPA2: null, classical genetics, URA3+ (transformed with URA3 plasmid) PMID:24124444
- CSE1: null, heterozygous diploid, systematic mutation set PMID:14718172
- DBP3: null, systematic mutation set PMID:18314501
- DBP7: null, heterozygous diploid, competitive growth PMID:14718668
- DBP9: null, heterozygous diploid, systematic mutation set PMID:14718172
- DDC1: null, classical genetics, elevated temperature (38°C) PMID:18314501; null, systematic mutation set PMID:18314501
- DEF1: null, systematic mutation set PMID:18314501
- DHH1: null, systematic mutation set PMID:18314501
- DIS3: null, heterozygous diploid, competitive growth PMID:14718668; null, heterozygous diploid, systematic mutation set PMID:14718172
- DUS3: null, classical genetics, elevated temperature (38°C) PMID:18314501; null, systematic mutation set PMID:18314501
- EAF1: null, classical genetics, elevated temperature (38°C) PMID:18314501; null, systematic mutation set PMID:18314501
- EBP2: null, heterozygous diploid, systematic mutation set PMID:24360837
- EDE1: null, systematic mutation set PMID:18314501
- END3: null, systematic mutation set PMID:18314501
- ERB1: null, heterozygous diploid, systematic mutation set PMID:24360837
- ERG24: null, systematic mutation set PMID:18314501
- ERG3 (C-5 sterol desaturase): null, systematic mutation set PMID:18314501
- ERG4: null, systematic mutation set PMID:18314501
- ERG6: null, systematic mutation set PMID:18314501
- FPR2: null, systematic mutation set PMID:18314501
- GAL11: null, systematic mutation set PMID:18314501
- GCN5: null, systematic mutation set PMID:18314501
- GCR2: null, systematic mutation set PMID:18314501
- GCS1 (GTPase-activating protein GCS1): null, systematic mutation set PMID:18314501
- GLC7: null, heterozygous diploid, competitive growth PMID:14718668
- GND1: null, systematic mutation set PMID:18314501
- GPI13: null, heterozygous diploid, systematic mutation set PMID:14718172
- GUP1: null, systematic mutation set PMID:18314501
- HAS1: null, heterozygous diploid, systematic mutation set PMID:14718172
- HEH2: overexpression, classical genetics, increased sensitivity to genotoxic stress induced by treatment with 5-fluorouracil in a strain induc PMID:42263676
- HIT1: null, classical genetics, elevated temperature (38°C) PMID:18314501; null, systematic mutation set PMID:18314501
- HSP150: null, heterozygous diploid, systematic mutation set PMID:14718172
- HSP31: null, systematic mutation set PMID:18314501
- HTZ1: null, systematic mutation set PMID:18314501
- IES6: null, systematic mutation set PMID:18314501
- IKI3: null, systematic mutation set PMID:18314501
- IRC16: null, systematic mutation set PMID:18314501
- ISC1: null, systematic mutation set PMID:18314501
- ISW1 (chromatin-remodeling ATPase ISW1): null, systematic mutation set PMID:18314501
- ITR1: null, heterozygous diploid, competitive growth PMID:14718668; null, heterozygous diploid, systematic mutation set PMID:24360837
- KAR3: null, systematic mutation set PMID:18314501
- KCS1: null, systematic mutation set PMID:18314501
- KTI12: null, systematic mutation set PMID:18314501
- LOS1: null, classical genetics, elevated temperature (38°C) PMID:18314501; null, systematic mutation set PMID:18314501
- LRP1 (Lrp1p): null, classical genetics, elevated temperature (38°C) PMID:18314501; null, systematic mutation set PMID:18314501
- LSM6: null, classical genetics, elevated temperature (38°C) PMID:18314501; null, systematic mutation set PMID:18314501
- MAK21: null, heterozygous diploid, competitive growth PMID:14718668; null, heterozygous diploid, systematic mutation set PMID:14718172; null, heterozygous diploid, systematic mutation set PMID:24360837
- MAK5: null, heterozygous diploid, competitive growth PMID:14718668; null, heterozygous diploid, systematic mutation set PMID:24360837
- MAS2: null, heterozygous diploid, competitive growth PMID:14718668; null, heterozygous diploid, systematic mutation set PMID:24360837
- MCK1: null, systematic mutation set PMID:18314501
- MEC3: null, systematic mutation set PMID:18314501
- MET1: null, systematic mutation set PMID:18314501
- MKS1: null, heterozygous diploid, competitive growth PMID:14718668
- MMS22: null, classical genetics PMID:25867090
- MOD5: null, classical genetics, elevated temperature (38°C) PMID:18314501; null, systematic mutation set PMID:18314501
- MOG1: null, systematic mutation set PMID:18314501
- MRE11: null, classical genetics PMID:25867090
- MRK1: null, systematic mutation set PMID:18314501
- MRPL33: null, heterozygous diploid, systematic mutation set PMID:14718172
- MTR4: null, heterozygous diploid, competitive growth PMID:14718668
- NBP2: null, systematic mutation set PMID:18314501
- NGG1 (histone acetyltransferase NGG1): null, systematic mutation set PMID:18314501
- NGL2: null, heterozygous diploid, systematic mutation set PMID:14718172
- NIP7: null, heterozygous diploid, systematic mutation set PMID:14718172
- NOP12: null, systematic mutation set PMID:18314501
- NOP16: null, systematic mutation set PMID:18314501
- NOP4: null, heterozygous diploid, competitive growth PMID:14718668; null, heterozygous diploid, systematic mutation set PMID:14718172; null, heterozygous diploid, systematic mutation set PMID:24360837
- NOP58: null, heterozygous diploid, competitive growth PMID:14718668
- NPL3: null, systematic mutation set PMID:18314501
- NUP170: null, systematic mutation set PMID:18314501
- NUP188: null, systematic mutation set PMID:18314501
- NVJ1: null, heterozygous diploid, systematic mutation set PMID:14718172
- OPI11: null, systematic mutation set PMID:18314501
- OST4: null, systematic mutation set PMID:18314501
- PIH1: null, classical genetics, elevated temperature (38°C) PMID:18314501; null, systematic mutation set PMID:18314501
- PUS1: null, classical genetics, elevated temperature (38°C) PMID:18314501; null, systematic mutation set PMID:18314501
- PUS7: null, heterozygous diploid, competitive growth PMID:14718668
- RAD17: null, systematic mutation set PMID:18314501
- RAD24: null, systematic mutation set PMID:18314501
- RAD27: null, systematic mutation set PMID:18314501
- RAD50: null, classical genetics, elevated temperature (38°C) PMID:18314501; null, systematic mutation set PMID:18314501; null, classical genetics PMID:25867090
- RAD51: null, systematic mutation set PMID:18314501
- RAD52: null, systematic mutation set PMID:18314501; null, classical genetics PMID:25867090
- RAD54: null, systematic mutation set PMID:18314501
- RAD55: null, systematic mutation set PMID:18314501
- RAD6: null, systematic mutation set PMID:18314501
- REG1: null, systematic mutation set PMID:18314501
- REI1: null, systematic mutation set PMID:18314501
- REX4 (putative 3'-5' exonuclease): null, systematic mutation set PMID:18314501
- RMI1: null, systematic mutation set PMID:18314501
- RPA34: null, systematic mutation set PMID:18314501
- RPA49: null, systematic mutation set PMID:18314501
- RPC53: reduction of function, systematic mutation set PMID:34663920
- RPE1: null, systematic mutation set PMID:18314501
- RPF2: null, heterozygous diploid, systematic mutation set PMID:14718172
- RPL13B: null, systematic mutation set PMID:18314501
- RPL22A: null, systematic mutation set PMID:18314501
- RPL29: null, systematic mutation set PMID:18314501
- RPL34B: null, systematic mutation set PMID:18314501
- RPN4: null, systematic mutation set PMID:18314501
- RPS19A: null, classical genetics PMID:25867090
- RRP12: null, heterozygous diploid, competitive growth PMID:14718668
- RRP15: null, heterozygous diploid, competitive growth PMID:14718668; null, heterozygous diploid, systematic mutation set PMID:14718172; null, heterozygous diploid, systematic mutation set PMID:24360837
- RRP4: reduction of function, classical genetics, results in a severe growth defect when grown on solid media containing 5-FU both at 30 °C and 37 °C. PMID:36861343; reduction of function, classical genetics, slight growth defect relative to wt at 30 °C on solid media containing 25 μM 5-FU; growth defect is  PMID:36861343
- RRP42: null, heterozygous diploid, systematic mutation set PMID:24360837
- RRP46: null, heterozygous diploid, systematic mutation set PMID:14718172
- RRP6: null, heterozygous diploid, competitive growth PMID:14718668; null, heterozygous diploid, systematic mutation set PMID:14718172; null, classical genetics, elevated temperature (38°C) PMID:18314501; 2 more
- RRP8: null, systematic mutation set PMID:18314501
- RRS1: null, heterozygous diploid, systematic mutation set PMID:24360837
- RSA1: null, systematic mutation set PMID:18314501
- SAC1: null, systematic mutation set PMID:18314501
- SAC6: null, systematic mutation set PMID:18314501
- SEY1: null, heterozygous diploid, systematic mutation set PMID:14718172
- SHE1: null, systematic mutation set PMID:18314501
- SIS2: null, systematic mutation set PMID:18314501
- SKI6: null, heterozygous diploid, systematic mutation set PMID:14718172
- SKY1: reduction of function, systematic mutation set PMID:34663920
- SLM4: null, systematic mutation set PMID:18314501
- SLM6: null, systematic mutation set PMID:18314501
- SNF12: null, systematic mutation set PMID:18314501
- SRN2: null, classical genetics PMID:19165343
- SRP40: null, systematic mutation set PMID:18314501
- SRS2 (DNA helicase SRS2): null, systematic mutation set PMID:18314501
- SRV2: null, systematic mutation set PMID:18314501
- SSF1: null, heterozygous diploid, systematic mutation set PMID:14718172; null, systematic mutation set PMID:18314501
- SSN2: null, systematic mutation set PMID:18314501
- SSN3: null, systematic mutation set PMID:18314501
- STB5: null, systematic mutation set PMID:18314501
- TAF14: null, systematic mutation set PMID:18314501
- TAN1 (putative tRNA acetyltransferase): null, classical genetics, elevated temperature (38°C) PMID:18314501; null, systematic mutation set PMID:18314501
- TED1: null, systematic mutation set PMID:18314501
- THO2 (Tho2p): null, heterozygous diploid, competitive growth PMID:14718668
- TMA23: null, systematic mutation set PMID:18314501
- TOM1: null, systematic mutation set PMID:18314501
- TOP3: null, systematic mutation set PMID:18314501
- TRF5 (non-canonical poly(A) polymerase TRF5): null, classical genetics PMID:25867090
- TRM1: null, systematic mutation set PMID:18314501
- TRM10: null, classical genetics, elevated temperature (38°C) PMID:18314501; null, systematic mutation set PMID:18314501; null, homozygous diploid, systematic mutation set PMID:24360837; 1 more
- TRM8: null, classical genetics, elevated temperature (38°C) PMID:18314501; null, systematic mutation set PMID:18314501; null, classical genetics, elevated temperature (37°C), decreased growth in the presence of 5-FU in the null mutant grown at elevated temperature; suppresse PMID:38716877
- TRM82: null, classical genetics, elevated temperature (38°C) PMID:18314501; null, systematic mutation set PMID:18314501
- UBA4: null, systematic mutation set PMID:18314501
- UBP15: null, systematic mutation set PMID:18314501
- UBP2 (ubiquitin-specific protease UBP2): null, classical genetics PMID:19165343
- UBX3: null, systematic mutation set PMID:18314501
- UNG1: null, systematic mutation set PMID:18314501
- URA1: null, classical genetics, URA3+ (transformed with URA3 plasmid) PMID:24124444
- URA2: null, classical genetics, URA3+ (transformed with URA3 plasmid) PMID:24124444
- URA4: null, classical genetics, URA3+ (transformed with URA3 plasmid) PMID:24124444
- URA5: null, systematic mutation set PMID:18314501; null, classical genetics, URA3+ (transformed with URA3 plasmid) PMID:24124444
- URM1: null, systematic mutation set PMID:18314501
- VAM6: null, systematic mutation set PMID:18314501
- VAN1: null, systematic mutation set PMID:18314501
- VMA13: null, systematic mutation set PMID:18314501
- VPS41: null, systematic mutation set PMID:18314501
- VPS54: null, systematic mutation set PMID:18314501
- VPS74: reduction of function, systematic mutation set PMID:34663920
- VRP1: null, systematic mutation set PMID:18314501
- WHI3: null, heterozygous diploid, competitive growth PMID:14718668
- XRS2: null, systematic mutation set PMID:18314501
- YBL062W: null, heterozygous diploid, systematic mutation set PMID:14718172
- YDR417C: null, systematic mutation set PMID:18314501
- YDR433W: null, systematic mutation set PMID:18314501
- YDR442W: null, systematic mutation set PMID:18314501
- YJL120W: null, systematic mutation set PMID:18314501
- YLR235C: null, systematic mutation set PMID:18314501
- YML012C-A: null, systematic mutation set PMID:18314501
- YNL140C: null, systematic mutation set PMID:18314501
- YNR068C: null, systematic mutation set PMID:18314501
- YOL079W: null, systematic mutation set PMID:18314501
- YOR050C: null, heterozygous diploid, systematic mutation set PMID:14718172
- YOR225W: null, heterozygous diploid, systematic mutation set PMID:14718172
- YOR309C: null, heterozygous diploid, competitive growth PMID:14718668; null, systematic mutation set PMID:18314501
- YPL044C: null, heterozygous diploid, competitive growth PMID:14718668; null, heterozygous diploid, systematic mutation set PMID:14718172; null, heterozygous diploid, systematic mutation set PMID:24360837
- YPL071C: null, heterozygous diploid, systematic mutation set PMID:14718172
- YPL205C: null, systematic mutation set PMID:18314501
- YPR142C: null, heterozygous diploid, systematic mutation set PMID:24360837
- YPT7: null, systematic mutation set PMID:18314501
